auxotrophy (thiamine(1+))
Saccharomyces cerevisiae S288C, Saccharomyces Genome Database phenotype annotations

Parent terms: is a auxotrophy

Genes whose perturbation gives this phenotype (4):
- THI2 (Thi2p): null, classical genetics PMID:27015653
- THI4 (thiamine thiazole synthase): unspecified, classical genetics PMID:7941734; null, classical genetics PMID:17964830
- THI6 (bifunctional hydroxyethylthiazole kinase/thiamine-phosphate diphosphorylase): null, classical genetics PMID:7982968
- TPC1 (thiamine transporter TPC1): null, classical genetics, thiamine auxotrophy is rescued by the addition of isoleucine and valine PMID:12411483
